microRNA set: GO0021904 dorsal ventral neural tube patterning
Species: Homo sapiens
Database: miEAA, miRWalk GO mature

microRNAs (26):
- hsa-let-7a-5p
- hsa-miR-101-3p
- hsa-miR-103a-3p
- hsa-miR-125b-5p
- hsa-miR-128-3p
- hsa-miR-1301-3p
- hsa-miR-130b-3p
- hsa-miR-132-3p
- hsa-miR-148a-3p
- hsa-miR-155-5p
- hsa-miR-15a-5p
- hsa-miR-16-5p
- hsa-miR-181a-5p
- hsa-miR-183-5p
- hsa-miR-27b-3p
- hsa-miR-324-3p
- hsa-miR-324-5p
- hsa-miR-326
- hsa-miR-331-3p
- hsa-miR-335-5p
- hsa-miR-338-3p
- hsa-miR-34a-5p
- hsa-miR-375-3p
- hsa-miR-421
- hsa-miR-562
- hsa-miR-92a-3p
